Organism: Caenorhabditis elegans
Source: WormEnrichr library GO Biological Process 2018
Set type: genes annotated to a Gene Ontology biological process

Genes (20):
- spe-6 (Serine/threonine-protein kinase spe-6)
- C09G1.4 (uncharacterized protein)
- gsk-3 (Glycogen synthase kinase-3)
- unc-11 (Phosphatidylinositol-binding clathrin assembly protein unc-11)
- mom-5 (Protein mom-5)
- mig-5 (Segment polarity protein dishevelled homolog mig-5)
- cpx-1 (Putative complexin-1)
- ric-19 (Resistance to inhibitors of cholinesterase protein 19)
- mom-1 (Protein-serine O-palmitoleoyltransferase porcupine)
- kin-19 (Casein kinase I isoform alpha)
- mctp-1 (C2 domain-containing protein)
- mig-14 (Protein wntless homolog)
- par-6 (Partitioning defective protein 6)
- slo-1 (BK channel;Calcium-activated potassium channel slo-1)
- unc-17 (Vesicular acetylcholine transporter unc-17)
- dsh-2 (DiSHevelled related)
- snt-1 (C2 domain-containing protein;Synaptotagmin-1)
- dsh-1 (DiSHevelled related)
- ubc-9 (SUMO-conjugating enzyme UBC9)
- gos-28 (Golgi SNAP receptor complex member 1)

Gene list: regulation of cellular localization (GO:0060341)
